PIAS3 (protein inhibitor of activated STAT 3)
Homo sapiens, TFLink, small-scale evidence

Targets (4):
- STAT3 (signal transducer and activator of transcription 3): inferred by curator [TRRUST]; PMID 29087512, 16098628
- ATF1 (activating transcription factor 1): inferred by curator [TRRUST]; PMID 17565989, 29087512
- MUC1 (mucin 1, cell surface associated): inferred by curator [TRRUST]; PMID 17717071, 29087512
- ESR1 (estrogen receptor 1): inferred by curator [TRRUST]; PMID 29087512, 22174013
